Modulated smc, Heart
Mus musculus, singleCellBase

Papers: Atheroprotective roles of smooth muscle cell phenotypic modulation and the TCF21 disease gene as revealed by single-cell analysis
Tissue: Heart

Markers, PMID 31359001 (6):
- Cnn1 (calponin 1)
- Col1alpha1
- Fn1 (fibronectin 1)
- Lgals3 (lectin, galactose binding, soluble 3)
- Tagln (transgelin)
- Tnfrsf11b (tumor necrosis factor receptor superfamily, member 11b (osteoprotegerin))
